Organism: Drosophila melanogaster
Source: Gene Ontology annotations
Aspect: biological process
Evidence codes: IBA biological aspect of ancestor; IMP mutant phenotype

Genes annotated directly (5):
- ADD1 (ADD domain-containing protein 1): involved in, IMP PMID:24990964
- CG10038 (uncharacterized protein): involved in, IBA
- CG5877 (uncharacterized protein): involved in, IBA
- CG6204 (uncharacterized protein): involved in, IBA
- Gas41 (Gas41): involved in, IMP PMID:25323651

Further genes annotated to more specific terms (28):
AGO2, arx, CoRest, ctp, egg, HDAC1, lncRNA:flam, lwr, mael, MEP-1, Mi-2, nxf2, Nxt1, Panx, Pcf11, piwi, Rm62, Setx, sov, Su(var)2-10, Su(var)205, Su(var)3-3, Su(var)3-9, Sumo, Tdrd3,
Top3beta, Ulp1, wde

GO term: regulatory ncRNA-mediated heterochromatin formation
A heterochromatin formation-based gene silencing process mediated by a regulatory non-coding RNA molecule that occur before the beginning of trancription.
Identifier: GO:0031048
Synonyms: ncRNA-mediated heterochromatin formation; RNA interference-like chromatin silencing; RNA-dependent heterochromatin formation; RNA-mediated chromatin silencing; RNA-mediated transcriptional silencing; RNAi-directed chromatin silencing
Parent terms: is a regulatory ncRNA-mediated gene silencing; is a heterochromatin formation
Child terms with annotated genes: piRNA-mediated heterochromatin formation (23); siRNA-mediated heterochromatin formation (6)
